Organism: Homo sapiens
Source: miEAA, NPInter mature

microRNAs (29):
- hsa-miR-580-3p
- hsa-miR-543
- hsa-miR-21-3p
- hsa-miR-579-3p
- hsa-miR-518d-3p
- hsa-miR-433-3p
- hsa-miR-125a-3p
- hsa-miR-758-3p
- hsa-miR-518c-3p
- hsa-miR-29a-5p
- hsa-miR-495-3p
- hsa-miR-29b-2-5p
- hsa-miR-30c-1-3p
- hsa-miR-20b-3p
- hsa-miR-590-3p
- hsa-miR-130b-3p
- hsa-miR-1264
- hsa-miR-30e-3p
- hsa-miR-30d-3p
- hsa-miR-1299
- hsa-miR-128-3p
- hsa-miR-518f-3p
- hsa-miR-518b
- hsa-miR-330-3p
- hsa-miR-30b-3p
- hsa-miR-552-3p
- hsa-miR-376c-3p
- hsa-miR-1237-3p
- hsa-miR-30a-3p

microRNA set: MAN1A2
